# Corneal Dystrophy, Fuchs Endothelial, 4

Organism: Homo sapiens
Source: Rat Genome Database disease ontology annotations
Evidence codes: EXP inferred from experiment; IAGP association of genotype and phenotype

Genes annotated directly (1):
- SLC4A11 (solute carrier family 4 member 11): EXP from CTD; IAGP from OMIM; IAGP from ClinVar PMID:18024964; 1 more

Identifier: DOID:9004127
Synonyms: CORNEAL DYSTROPHY, FUCHS ENDOTHELIAL, LATE-ONSET; FECD4
Parent terms: is a Fuchs' endothelial dystrophy
